UMP kinase activity
Schizosaccharomyces pombe, Gene Ontology annotations

Catalysis of the reaction: ATP + UMP = ADP + UDP.

Identifier: GO:0033862
Parent terms: is a nucleoside monophosphate kinase activity
Aspect: molecular function
Evidence codes: IBA biological aspect of ancestor; IEA electronic annotation

Genes annotated directly (1):
- ura6 (uridylate kinase): enables, IBA; IEA
